Organism: Homo sapiens
Source: Enrichr library DepMap CRISPR GeneDependency CellLines 2023
Set type: genes whose CRISPR knockout reduces the fitness of a cancer cell line
Resource: https://depmap.org/

Genes (304):
AARS2 ACSL3 ADSS2 AHCYL1 AKR1B15 AKTIP ALX3 AP2B1 AQP7 ATAD5 ATG9A ATIC ATP5MG ATXN10 AVPR1A BCAP31 BCAR1 BCAR3 BET1 BMPR1A BRAT1 BRCA1 BRCA2 BRD7 BTAF1
C18ORF21 C1D C3orf38 C9orf78 CACNB3 CACYBP CAD CD177 CD2BP2 CDK5RAP3 CDS2 CEPT1 CHCHD5 CIRSR CNOT2 CNOT7 COA5 COASY COG7 COIL COX5B COX6C COXFA4 CSDE1 CWC25
CYB5B CYC1 DCTN1 DDA1 DDX1 DHODH DHX30 DLST DNAJA1 DNLZ DPY30 DRAP1 DSTN EAF1 EEF1A1 EGR2 EIF1AY EIF4H EIF5B ELMO2 EMC1 EMC4 ENO1 ENSA FAAP24
FAM50A FBLIM1 FCGR1A FCHO2 FERMT2 FITM2 FPGS FRG2C GART GGT1 GGTLC1 GLRX5 GNAQ GNPNAT1 GOLGA6L6 GOLT1B GOT2 GPATCH1 GRAP GUCA2A H3C11 HAO2 HAPLN2 HBS1L HIKESHI
HSD17B12 HUS1 IDH3A ILK IMPDH2 INTS13 INTS14 INTS15 INTS4 IPPK ITGAV ITGB5 KCNA10 KCND3 KGD4 KRABD5 KRAS KRT33A KRT8 KRTAP5-3 LAMTOR4 LCE1F LCE2C LCMT1 LENG1
LENG8 LGALS9 LIAS LMNA LRRC37A2 LSM14A LST1 LUC7L2 MAP1LC3B MARK2 MBTPS2 MED7 METTL1 MIX23 MLX MMGT1 MPRIP MRE11 MRPL15 MRPL50 MTHFD1 NACA2 NAMPT NASP NCKAP1
NCOA4 NDUFB1 NDUFB4 NFKBIE NFU1 NPM1 NRBF2 NUP35 NUP58 OLFML3 OR1E2 OR4C46 OR5K3 OR7G2 OR7G3 ORC3 PALB2 PARS2 PCNP PDCL3 PDS5A PFAS PHC1 PIGH PIK3R4
PNISR PNKP POLR1G PPCDC PPCS PPP6R3 PRADC1 PRDX2 PRKRIP1 PSMG1 PTAR1 PTBP1 PTK2 PTTG1 PXN PYURF RAB18 RAB6A RAB7A RB1CC1 RBBP7 RBM18 RCOR2 RFK RGPD4
RHOA RHOC RMI2 RNF40 RPIA RPL13A RPL15 RPL21 RPL23A RPL35A RPL36A RPL6 RPL7L1 RPRD1B RPS10 RPS2 RPSA RRN3 RTRAF SAP130 SCYL1 SDHB SEPHS2 SEPSECS SFR1
SFTA2 SHLD1 SHLD2 SLC16A3 SLC25A26 SLC38A2 SLC39A10 SLC3A2 SLC4A7 SLC7A1 SMG1 SMIM3 SMS SNRPA SNRPD3 SOWAHC SPRR1B SPTSSA SREBF1 SSBP3 SUMO2 TBC1D20 TBC1D28 TEFM TEN1
THRAP3 TIAL1 TIPARP TIPRL TLN1 TMEM230 TNNT2 TNPO1 TOX4 TPM2 TPRKB TRMT6 TSC2 TSEN34 TSLIG3B UBB UBE2G2 UBE2H UBE2V1 UBIAD1 UFC1 UFM1 UGP2 UMPS UNC50
USE1 USP1 UTP14A VCL VEZF1 VEZT VPS16 VPS37C VPS39 VPS4A VPS52 VPS54 VTCN1 VTI1B WDR36 WDR48 WDR70 WDR73 YWHAZ ZC3H13 ZC3H3 ZEB1 ZEB2 ZFAND5 ZFP36L1
ZNF273 ZNF285 ZNF322 ZNHIT1

Set: MDA-MB-231
